purine-containing compound salvage
Saccharomyces cerevisiae S288C, Gene Ontology annotations

Any process that generates a purine-containing compound, any nucleobase, nucleoside, nucleotide or nucleic acid that contains a purine base, from derivatives of them without de novo synthesis.

Identifier: GO:0043101
Parent terms: is a metabolic compound salvage; is a purine-containing compound biosynthetic process
Child terms with annotated genes: purine ribonucleoside salvage (3); purine nucleotide salvage (16); purine nucleobase salvage (4)
Aspect: biological process
Evidence codes: IDA direct assay; IMP mutant phenotype; RCA reviewed computational analysis

Genes annotated directly (1):
- AAH1 (adenine deaminase): involved in, IDA PMID:1577682; IMP PMID:1577682; RCA

Genes annotated directly: involved in, RCA (27):
- ADE1 (phosphoribosylaminoimidazolesuccinocarboxamide synthase)
- ADE12 (adenylosuccinate synthase)
- ADE13 (adenylosuccinase ADE13)
- ADE16 (bifunctional phosphoribosylaminoimidazolecarboxamide formyltransferase/IMP cyclohydrolase ADE16)
- ADE17 (bifunctional phosphoribosylaminoimidazolecarboxamide formyltransferase/IMP cyclohydrolase ADE17)
- ADE2 (phosphoribosylaminoimidazole carboxylase ADE2)
- ADE4 (amidophosphoribosyltransferase)
- ADE57 (bifunctional aminoimidazole ribotide synthase/glycinamide ribotide synthase)
- ADE6 (phosphoribosylformylglycinamidine synthase)
- ADE8 (phosphoribosylglycinamide formyltransferase)
- ADK1 (adenylate kinase ADK1)
- ADK2 (adenylate kinase ADK2)
- ADO1 (adenosine kinase)
- AMD1 (AMP deaminase)
- APT1 (adenine phosphoribosyltransferase APT1)
- APT2 (adenine phosphoribosyltransferase APT2)
- GUA1 (GMP synthase (glutamine-hydrolyzing))
- GUD1 (guanine deaminase)
- GUK1 (guanylate kinase)
- HPT1 (hypoxanthine phosphoribosyltransferase)
- IMD2 (IMP dehydrogenase IMD2)
- IMD3 (IMP dehydrogenase IMD3)
- IMD4 (IMP dehydrogenase IMD4)
- ISN1 (IMP 5'-nucleotidase)
- PNP1 (purine-nucleoside phosphorylase)
- XPT1 (xanthine phosphoribosyltransferase)
- YNK1 (nucleoside diphosphate kinase)

Complexes and other annotated entities (2):
- Ribonucleoside-diphosphate reductase variant 2: involved in, RCA
- Ribonucleoside-diphosphate reductase variant 1: involved in, RCA

Further genes annotated to more specific terms (10):
- SIR2 (NAD-dependent histone deacetylase SIR2)
- NRK1 (ribosylnicotinamide kinase)
- POF1 (nicotinamide-nucleotide adenylyltransferase)
- QNS1 (glutamine-dependent NAD(+) synthetase)
- URH1 (trifunctional uridine nucleosidase/nicotinamide riboside hydrolase/nicotinic acid riboside hydrolase)
- NMA1 (nicotinamide-nucleotide adenylyltransferase NMA1)
- NMA2 (nicotinamide-nucleotide adenylyltransferase NMA2)
- PRM15 (phosphoribomutase PRM15)
- NPT1 (nicotinate phosphoribosyltransferase)
- PNC1 (nicotinamidase)
